Organism: Homo sapiens
Source: Harmonizome dataset HPO Gene-Disease Associations
Set type: phenotype
Association: gene-phenotype associations by mapping disease genes to disease phenotypes
Measurement: association by data aggregation

Genes (31):
PORCN, FANCL, SLX4, FANCF, BUB3, ITGA6, FBN2, BRIP1, BUB1, ACTG2, FANCM, RAD51C, FOXF1, FANCE, CEP57, BUB1B, BRCA2, ERCC4, RARB, FANCG, FANCC, ITGB4, GATA1, SHH, STRA6,
FANCB, FANCD2, TTC7A, FANCI, FANCA, PALB2

Gene set: small intestinal stenosis
The narrowing or partial blockage of a portion of the small intestine. (Human Phenotype Ontology, HP_0012848)
Link: http://compbio.charite.de/hpoweb/showterm?id=HP:0012848
